Disease: status epilepticus
Species: Mus musculus
Database: Rat Genome Database disease ontology annotations
Description: A prolonged seizure or seizures repeated frequently enough to prevent recovery between episodes occurring over a period of 20-30 minutes. The most common subtype is generalized tonic-clonic status epilepticus, a potentially fatal condition associated with neuronal injury and respiratory and metabolic dysfunction. Nonconvulsive forms include petit mal status and complex partial status, which may manifest as behavioral disturbances. Simple partial status epilepticus consists of persistent motor, sensory, or autonomic seizures that do not impair cognition (see also EPILEPSIA PARTIALIS CONTINUA). Subclinical status epilepticus generally refers to seizures occurring in an unresponsive or comatose individual in the absence of overt signs of seizure activity. (From N Engl J Med 1998 Apr 2;338(14):970-6; Neurologia 1997 Dec;12 Suppl 6:25-30)
Identifier: DOID:1824
Synonyms: absence status; Complex Partial Status Epilepticus; Electrographic Status Epilepticus; Generalized Convulsive Status Epilepticus; Generalized Status Epilepticus; grand mal status
Parent terms: is a epilepsy
Child terms with annotated genes: Epilepsia Partialis Continua (2)
Evidence codes: EXP inferred from experiment; IDA direct assay; IEP expression pattern; IMP mutant phenotype; ISO sequence orthology

Genes annotated directly (202):
- Slc8a1: ISO PMID:15461673; ISO from CTD PMID:20888801
- Nrg1: ISO PMID:22158510
- Pgf: ISO PMID:22079325
- Kcnj11: ISO PMID:22050960
- Eif2ak2: ISO from CTD PMID:16492139
- Eif2s1: ISO from CTD PMID:15003282
- Cat: ISO from CTD PMID:15245787
- Prox1: ISO PMID:17042797
- Casp2: disease progression, ISO PMID:17627033
- Scn1a: ISO from ClinVar PMID:17054684
- Nlgn2: ISO PMID:22539981
- Olig2: ISO PMID:31415741
- Aif1 (allograft inflammatory factor 1): ISO PMID:17178407
- Ccr7: ISO from CTD PMID:17181556
- Pafah1b1: ISO PMID:10398295
- Erbb4 (erb-b2 receptor tyrosine kinase 4): ISO PMID:22158510
- Ccl2: ISO PMID:17950261; ISO from CTD PMID:19490431
- Gria2 (glutamate receptor, ionotropic, AMPA2 (alpha 2)): ISO from CTD PMID:19222700; ISO PMID:25457025
- Ret: ISO from CTD PMID:12914250
- Atp2a2: ISO from CTD PMID:15288437
- Ogg1: ISO PMID:18295498
- Wdr20: ISO from ClinVar PMID:25741868
- Gjb6: ISO PMID:12359154
- Casp8: ISO PMID:15036620; ISO from CTD PMID:18571097
- Hrh3: ISO PMID:16137576
- Tmem67: ISO from ClinVar PMID:20232449
- Adam9 (ADAM metallopeptidase domain 9): ISO PMID:15950787
- Nlgn1: ISO PMID:22539981
- Eif2ak3: ISO from CTD PMID:16492139
- Ntrk2: ISO from CTD PMID:8635431
- Slc8a2: ISO PMID:15461673
- Aqp4: IEP PMID:22361023; ISO from CTD PMID:20886625; ISO PMID:20886625 | severity, IMP PMID:22361023
- Apex1: ISO PMID:11852039
- Bdnf: ISO PMID:19366663; ISO PMID:19686240; ISO from CTD PMID:8635431
- Osbpl7: ISO from ClinVar PMID:25741868
- Nqo1 (NAD(P)H dehydrogenase, quinone 1): treatment, ISO PMID:28386312
- Jun (Jun proto-oncogene, AP-1 transcription factor subunit): ISO from CTD PMID:7984056
- Hsd11b1: ISO PMID:22050960
- Abcc2: ISO from CTD PMID:16504477; ISO PMID:16504477
- Crp: ISO PMID:23398413
- Ckmt1: ISO PMID:20979657
- Cxcl12: ISO PMID:19054393
- Alad: ISO PMID:20026167
- Ptger2: treatment, IMP PMID:22323596; IMP PMID:36460083; ISO PMID:25656476
- Cep55: ISO from ClinVar PMID:25741868
- Dnm1l: ISO from ClinVar PMID:20696759
- Polg: ISO from ClinVar PMID:11431686; ISO PMID:18295498
- Crh: ISO from CTD PMID:7756609
- Mmp9: ISO PMID:17928157
- Bcl2l2: ISO PMID:15036620
- Dcx: ISO from ClinVar PMID:11071144
- Qdpr: ISO PMID:17366478
- Bcl2l1: ISO PMID:24051278
- Sstr4: ISO from CTD PMID:18951627; ISO PMID:18951627
- Flna (filamin, alpha): ISO from ClinVar PMID:16299064
- Kcnk5: ISO from CTD PMID:19220408
- Ccl4: ISO PMID:21731074
- Dab1: ISO PMID:17314278
- Bcl2: ISO PMID:18076646 | treatment, ISO PMID:22842798
- Mfn1: ISO PMID:27045873
- Hmox1: ISO from CTD PMID:20971094; ISO PMID:20971094
- Kctd7: ISO from ClinVar PMID:25060828
- Tfam: ISO PMID:21854834
- Ccnd1: treatment, ISO PMID:24051278
- Grin1: ISO PMID:25457025
- Ascl1: ISO PMID:11564418
- Grm1: ISO from CTD PMID:15058486
- Ptprz1: ISO PMID:10582521
- Nt5e (5' nucleotidase, ecto): ISO PMID:16274951
- Eef1a2: ISO from ClinVar PMID:25741868
- H2ax (H2A.X variant histone): ISO PMID:21613478
- Hnrnpu: ISO from ClinVar PMID:22678713
- Slc8a3: ISO PMID:15461673; ISO from CTD PMID:20888801
- Glp1r: IMP PMID:12925848
- Cfl1: treatment, ISO PMID:27642592
- Il6st: ISO PMID:14614900
- Bid: ISO PMID:18395616
- Tnf: ISO from CTD PMID:18455351; ISO PMID:20649973
- Scn8a: ISO from CTD PMID:19306853
- Ccl3: ISO from CTD PMID:19490431; ISO PMID:22248156
- Creld1: ISO from ClinVar PMID:25741868
- Sstr1 (somatostatin receptor 1): ISO from CTD PMID:18951627
- Foxo3: IEP PMID:23278239
- Kcnc4: ISO PMID:17942314; ISO PMID:20971086
- Grik1: ISO PMID:12724156
- Ntrk3 (neurotrophic tyrosine kinase, receptor, type 3): ISO from CTD PMID:8635431
- Xrn2: ISO PMID:26869208
- Nr3c1: ISO PMID:22050960
- Grin2b: treatment, ISO PMID:25737709
- Casp6: ISO PMID:15749343
- Junb: ISO from CTD PMID:7984056
- Plat: ISO PMID:17040480
- Ptgs2: IEP PMID:32913950; ISO from CTD PMID:18988310; ISO PMID:20643531
- Hspa1a: ISO PMID:22509781
- Plaur: ISO PMID:19527776
- Apod: ISO PMID:10372566
- Aqp1: ISO PMID:19619613
- Ccr2: ISO from CTD PMID:19490431
- Cd40: ISO from CTD PMID:18455351
- Nos2: ISO from CTD PMID:20149694
- Chd2: ISO from ClinVar PMID:23708187
- Slc6a8: ISO PMID:20979657
- Elavl4: ISO PMID:17577668
- Ppp1r1b: ISO PMID:25219249
- Slc18a3: IMP PMID:18394802
- Atm: ISO PMID:11852039
- Glul: ISO from ClinVar PMID:25741868
- Grin2a: ISO PMID:25457025; ISO PMID:25737709
- Gdnf: ISO from CTD PMID:12914250
- Ube3a: ISO from ClinVar PMID:25741868
- Jund: ISO from CTD PMID:7984056
- Kcnh1 (potassium voltage-gated channel, subfamily H (eag-related), member 1): ISO from ClinVar PMID:25741868
- Socs3: ISO PMID:14614901
- Ngf (nerve growth factor): ISO from CTD PMID:8635431
- Idh2: ISO PMID:29778462
- Gabrb2: ISO from ClinVar PMID:25741868
- Rela: ISO PMID:17727632
- Cyp11a1: ISO PMID:16780839
- Nos1: ISO from CTD PMID:20149694
- Gap43: ISO from CTD PMID:10366005
- Pnpo: ISO from CTD PMID:19356691
- Cacna1a: ISO from ClinVar PMID:18597946
- Npy: ISO PMID:19270346
- Grn: ISO PMID:23887054
- Adam10: ISO PMID:15950787
- Src: ISO from CTD PMID:16600505; ISO PMID:16600505
- Acan: ISO PMID:22934955
- Abcb1a: EXP from CTD PMID:14706787
- Hspb1 (heat shock protein family B (small) member 1): ISO from CTD PMID:20971094
- Slc12a5: ISO from CTD PMID:20600929
- Ghsr: ISO PMID:23129314
- Kcnq2: ISO from ClinVar PMID:12742592
- Atp1a3: ISO from ClinVar PMID:22842232
- Snta1: ISO from CTD PMID:20886625; ISO PMID:20886625
- Plau: IMP PMID:20026272; ISO PMID:17040480; ISO PMID:19527776
- Ank3: ISO from CTD PMID:19306853; ISO PMID:19306853
- Pcp4: ISO PMID:20505763
- Abcb1b: EXP from CTD PMID:14706787; ISO PMID:15380564
- Abcc8: ISO PMID:22050960
- Sstr3: ISO from CTD PMID:18951627
- Kcnma1: ISO from CTD PMID:18695509
- Grm5: ISO from CTD PMID:17634364
- Dpysl2: treatment, ISO PMID:22761705
- Htra2: ISO PMID:21132459
- Sstr5: ISO from CTD PMID:18951627
- Gm25541: ISO from ClinVar PMID:25741868
- Gria1 (glutamate receptor, ionotropic, AMPA1 (alpha 1)): ISO PMID:19914343; ISO PMID:25457025
- Becn1: ISO from CTD PMID:19138675; ISO PMID:19138675
- Ccr9: ISO from CTD PMID:17181556
- Ntf3: ISO PMID:22019057; ISO from CTD PMID:8635431
- Lamp2: ISO from CTD PMID:19272430
- Casp3: ISO from CTD PMID:16679645 | treatment, ISO PMID:20214503
- Ttn: ISO from ClinVar PMID:25741868
- Cdh2: ISO from CTD PMID:12125071
- Cx3cr1: treatment, ISO PMID:21481949
- Adgrg1: ISO from ClinVar PMID:25741868
- Setd5: ISO from ClinVar PMID:25741868
- Mtor: ISO PMID:23211629; ISO PMID:23724051
- Stxbp1: ISO from ClinVar PMID:19557857
- Rgs4: ISO PMID:19126440
- Casp1: ISO from CTD PMID:18571097
- Kcnk3: ISO PMID:18671295
- Kdm4b: ISO from ClinVar PMID:33232677
- Gabrb3: ISO PMID:31356824
- Abcg2: ISO PMID:16190927
- Mef2c (myocyte enhancer factor 2C): ISO from CTD PMID:18949272; ISO PMID:18949272
- Ccr5: ISO PMID:22248156
- Cxcl1: ISO PMID:21535896
- Ptk2b: ISO from CTD PMID:16600505; ISO PMID:16600505
- Osbpl2: treatment, ISO PMID:33132826
- Vegfa: ISO from CTD PMID:17533168
- Nefh: ISO PMID:22509781
- Pign: ISO from ClinVar PMID:16199547
- Cnr1: ISO from CTD PMID:19368833; ISO PMID:19368833
- Sod2: ISO PMID:25333348
- Abat: ISO PMID:9344635
- Hcn1: ISO PMID:21976514
- Cx3cl1 (C-X3-C motif chemokine ligand 1): treatment, ISO PMID:21481949
- Grm8: IDA PMID:17430409
- Fos: ISO from CTD PMID:16696126
- Prkcb: ISO PMID:15058486
- Reln: ISO PMID:17314278; ISO from ClinVar PMID:25741868
- Dmd: ISO from CTD PMID:20886625; ISO PMID:20886625
- Il1rn: ISO from CTD PMID:19010416
- Gsk3b: treatment, ISO PMID:22761705
- mt-Tw: ISO from ClinVar PMID:25741868
- Mir21a: ISO PMID:22019057 | ameliorates, ISO PMID:29751355
- Ccr8: ISO from CTD PMID:17181556
- Ccr10: ISO from CTD PMID:17181556
- Epo: ISO from CTD PMID:16679645
- Il1b: ISO PMID:14678765; ISO PMID:22960129
- Ncf2 (neutrophil cytosolic factor 2): ISO PMID:15606902
- Aldh18a1: ISO from ClinVar PMID:25741868
- Sstr2: ISO from CTD PMID:18951627
- Ticam1: ISO from ClinVar PMID:25741868
- Pafah1b2 (platelet-activating factor acetylhydrolase, isoform 1b, subunit 2): ISO PMID:10398295
- Gata3: ISO from ClinVar PMID:14985365
- Bax: treatment, ISO PMID:22849356
- Clcn4: ISO from ClinVar PMID:25741868
- Ryr1: ISO from ClinVar PMID:25741868
- Ccr3: ISO from CTD PMID:19490431
- Il18: ISO PMID:20674684

Genes annotated directly: ISO from ClinVar (9):
Pik3ca, Arid1b, Trak1, Taf1, Rad54l2, Afg3l2, Naa30, Rars2, Sp9

Further genes annotated to more specific terms (1):
Pnpla8
